GO term: adenylyltransferase activity
Species: Schizosaccharomyces pombe
Database: Gene Ontology annotations
Description: Catalysis of the transfer of an adenylyl group to an acceptor.
Identifier: GO:0070566
Parent terms: is a nucleotidyltransferase activity
Child terms with annotated genes: nicotinamide-nucleotide adenylyltransferase activity (2); FMN adenylyltransferase activity (1); nicotinate-nucleotide adenylyltransferase activity (1); sulfate adenylyltransferase activity (1); ATP:3'-cytidine-cytidine-tRNA adenylyltransferase activity (1); AMPylase activity (1); ATP:ATP adenylyltransferase activity (1); poly(A) RNA polymerase activity (7)
Aspect: molecular function
Evidence codes: IEA electronic annotation

Genes annotated directly (2):
- uba42 (thiosulfate sulfurtransferase): enables, IEA
- cid12 (poly(A) polymerase Cid12): enables, IEA

Further genes annotated to more specific terms (13):
- cca2 (ATP/CTP tRNA nucleotidyltransferase)
- cid14 (TRAMP complex poly(A) polymerase subunit Cid14)
- sua1 (sulfate adenylyltransferase)
- SPOM_SPAC806.06C (nicotinamide mononucleotide adenylyltransferase)
- pla1 (mRNA cleavage and polyadenylation specificity factor poly(A) polymerase Pla1)
- fmp40 (adenylyltransferase)
- SPOM_SPAC694.03 (nicotinamide-nucleotide adenylyltransferase)
- atp25 (ATP synthase complex assembly protein atp25)
- cid11 (poly(A) polymerase Cid11)
- nad1 (FAD synthetase Nad1)
- cid13 (cytoplasmic poly(A) polymerase Cid13)
- grs1 (glycine--tRNA (Gly) ligase Grs1)
- cid1 (terminal uridylyltransferase Cid1)
